Organism: Canis lupus familiaris
Source: Gene Ontology annotations
Aspect: biological process
Evidence codes: IBA biological aspect of ancestor; IEA electronic annotation

Genes annotated directly (6):
- ARHGEF10L (Rho guanine nucleotide exchange factor 10 like): involved in, IEA
- ERLIN2 (ER lipid raft associated 2): involved in, IBA; IEA
- INSIG1 (insulin induced gene 1): involved in, IEA
- SCAP (SREBF chaperone): involved in, IEA; IBA
- ERLIN1 (ER lipid raft associated 1): involved in, IBA; IEA
- INSIG2 (insulin induced gene 2): involved in, IEA

GO term: SREBP signaling pathway
The series of molecular signals from the endoplasmic reticulum to the nucleus generated as a consequence of decreased levels of one or more sterols (and in some yeast, changes in oxygen levels) and which proceeds through activation of a sterol response element binding transcription factor (SREBP) to result in up-regulation of target gene transcription.
Identifier: GO:0032933
Synonyms: endoplasmic reticulum to nucleus sterol response pathway; endoplasmic reticulum-nuclear sterol response pathway; ER to nucleus sterol response pathway; ER-nuclear sterol response pathway; positive regulation of sterol regulatory element binding protein target gene transcription; positive regulation of sterol regulatory element binding protein target gene transcription involved in sterol depletion response
Parent terms: is a ER-nucleus signaling pathway; is a cellular response to sterol depletion
